Transcription factor: VDR (vitamin D receptor) (part 4 of 4)
Species: Homo sapiens
Database: UniBind robust binding sites
Method: ChIP-seq peaks with a well-placed motif match, within 1000 bases of a transcription start site; from most of the collection's experiments

Genes with a site, most supported first, continued:
PACSIN2, TTLL1, BIK, MCAT, SCUBE1-AS1, EFCAB6, EFCAB6-DT, SAMM50, PARVB, RTL6, AL008718.3, KIAA0930, AL008718.2, LOC124905134, ENSG00000231711, ENSG00000235159, ENSG00000289044, ENSG00000197182, PPARA, FP325332.1, TTC38, ENSG00000230634, CERK, BRD1, BX539320.1,
TRABD, AL022328.3, HDAC10, MAPK12, CHKB, CHKB-DT, ENSG00000144455, ITPR1, ITPR1-DT, EGOT, LOC124906209, BHLHE40-AS1, EDEM1, AC026202.2, AC026202.3, RN7SL553P, BRPF1, OGG1, TTLL3, RPUSD3, JAGN1, IL17RE, CRELD1, PRRT3-AS1, AC022007.1,
VHL, IRAK2, TATDN2, ENSG00000272410, ENSG00000289763, GHRL, ATP2B2, VGLL4, SYN2, MTCO1P5, NUP210, FBLN2, GRIP2, NR2C2, FGD5-AS1, CAPN7, COL6A4P1, HACL1, BTD, DPH3, OXNAD1, TBC1D5, LOC105376975, RAB5A, EFHB,
ZNF385D-AS1, ZNF385D, UBE2E2, UBE2E2-DT, RPL15, RARB, NGLY1, OXSM, SLC4A7, ENSG00000272282, ENSG00000235493, LINC01985, KLHL25P1, STT3B, ENSG00000288926, TRIM71, GLB1, TMPPE, UBP1, PDCD6IP, PDCD6IP-DT, STAC, TRANK1, MLH1, EPM2AIP1,
LRRFIP2, ENSG00000290046, GOLGA4, CTDSPL, ITGA9-AS1, ENSG00000290076, MIR26A1, VILL, DLEC1, SCN11A, RNU6-1227P, GORASP1, TTC21A, ENSG00000284669, CSRNP1, AC092053.2, RPSA, MYRIP, EIF1B, ENTPD3-AS1, ZNF619, MRPS31P1, LYZL4, ENSG00000232354, SS18L2,
SEC22C, ENSG00000289558, NKTR, ZBTB47, ENSG00000230084, LOC124906232, CCDC13, HIGD1A, ENSG00000280571, ENSG00000271192, C3orf86P, ZNF35, ZDHHC3, TMEM158, LARS2, SACM1L, ENSG00000230530, LZTFL1, AC099782.2, ENSG00000288718, LRRC2, TMIE, SETD2, SCAP, BOLA2P2,
ELP6, CSPG5, ENSG00000231884, CDC25A, ZNF589, SPINK8, TREX1, UQCRC1, CELSR3, ENSG00000228350, NCKIPSD, SLC25A20, AC137630.2, NDUFAF3, QRICH1, ENSG00000290315, CCDC71, KLHDC8B, GPX1, RHOA, TCTA, ENSG00000290318, BSN-DT, APEH, RNF123,
MST1, AMIGO3, IP6K1, MON1A, GNAT1, SEMA3B, HYAL2, ENSG00000235058, ZMYND10, TMEM115, HEMK1, CISH, MAPKAPK3, MANF, ENSG00000288988, RBM15B, TEX264, LOC124906237, PARP3, PCBP4, DUSP7, PPM1M, PHF7, BAP1, SEMA3G,
NISCH, UQCC5, GNL3, PBRM1, ITIH1, SFMBT1, ENSG00000280417, RFT1, PRKCD, CACNA1D, CHDH, IL17RB, ACTR8, LRTM1, WNT5A, WNT5A-AS1, TASOR, SPATA12, IL17RD, FLNB, ABHD6, LOC124906379, CEP15, PTPRG-AS1, THOC7,
ATXN7, LOC124906380, MAGI1-IT1, TCEAL8P1, ARL6IP5, FRMD4B, FOXP1, MIR1284, EIF4E3, GPR27, AC112219.2, ENSG00000242741, DUX4L26, RPL23AP49, ROBO1, CADM2, LINC00506, CGGBP1, C3orf38, NSUN3, DHFR2, CLDND1, CLDND1-AS1, NIT2, TOMM70,
LNP1, TMEM45A, PCNP, CEP97, NXPE3, NFKBIZ, ALCAM, ENSG00000242759, DUBR, LINC01990, MYH15, PHLDB2, SLC35A5, ATG3, ENSG00000242770, SIDT1, ENSG00000241529, ATP6V1A, NAA50, ZBTB20-AS5, TMEM39A, POGLUT1, CD80, ENSG00000288667, LRRC58,
BTNL12P, MIR198, GOLGB1, ENSG00000288868, CD86, PARP9, DTX3L, PDIA5, SEC22A, MYLK, UMPS, ENSG00000288713, 7SK, ENO1P3, HEG1, ZNF148, ENSG00000289324, FAM86JP, LINC02614, AC092903.2, SLC41A3, ALDH1L1, ALDH1L1-AS2, LOC124909426, UROC1,
ENSG00000289641, ENSG00000290035, MCM2, MGLL, SEC61A1, EEFSEC, GATA2, ISY1, ISY1-RAB43, ENSG00000288996, CNBP, LOC105374101, HMCES, AC137695.3, EFCAB12, TMCC1, TMCC1-DT, ENSG00000249846, FAM86HP, ATP2C1, NUDT16L2P, NUDT16-DT, MRPL3, LOC105374114, DNAJC13,
CDV3, ENSG00000243832, RYK, ANAPC13, CEP63, ENSG00000288700, EPHB1, AC016931.1, PCCB, SLC35G2, DZIP1L, DBR1, ESYT3, FAIM, PIK3CB, MRPS22, COPB2, COPB2-DT, RBP1, NMNAT3, PXYLP1, RNF7, ENSG00000285558, XRN1, PLS1,
ENSG00000239641, PCOLCE2, U2SURP, U2SURP-AS1, PLOD2, ENSG00000279320, PLSCR1, GYG1, HLTF, HLTF-AS1, AC093001.2, WWTR1, WWTR1-AS1, COMMD2, RNF13, RNU6-720P, SELENOT, SIAH2, ENSG00000244265, ENSG00000289005, MED12L, ENSG00000289315, MBNL1, P2RY1, DHX36,
MISO1, GMPS, TIPARP, LINC00886, CCNL1, RNA5SP146, AC092944.1, PTX3, GFM1, RARRES1, LOC100287290, MFSD1, AC080013.5, C3orf80, IL12A-AS1, KPNA4, KRT8P12, B3GALNT1, PDCD10, ENSG00000206120, ACTRT3, AC078802.1, MYNN, LRRC34, LRRIQ4,
PHC3, PRKCI, RPL22L1, EIF5A2, AC061708.1, TNIK, ENSG00000279673, PLD1, NCEH1, AC108667.2, ECT2, AC104640.1, LOC124900562, ENSG00000237978, ZMAT3, ZNF639, ACTL6A, PEX5L, TTC14, TTC14-DT, FXR1, DCUN1D1, MCCC1, LAMP3, KLHL24,
YEATS2, MAP6D1, ABCC5-AS1, ABCC5, EIF2B5, ENSG00000272721, AP2M1, PSMD2, MAGEF1, LOC107986163, VPS8, MAP3K13, NMRAL2P, ETV5, DGKG, DNAJB11, TBCCD1, EIF4A2, SNORD2, AC112907.3, BCL6, LPP, LPP-AS2, IL1RAP, ENSG00000229155,
LINC02028, ENSG00000289385, ENSG00000231770, TMEM44, ENSG00000229334, LOC124909475, ACAP2, TNK2, SDHAP1, TFRC, LINC00885, ENSG00000289219, PCYT1A, DYNLT2B, TM4SF19-AS1, ENSG00000272741, TM4SF19, ENSG00000273331, ENSG00000232065, PAK2, MELTF, MIR4797, AC128709.1, LRCH3, ZNF141,
ENSG00000251535, AC079140.6, NEUID, ATP5ME, MYL5, AC139887.1, PCGF3-AS1, IDUA, CTBP1, CTBP1-DT, MAEA, UVSSA, AC147067.1, SLBP, FGFR3, NICOL1, MXD4, TNIP2, ADD1, SLC75A1, ENSG00000249673, NOP14, GRK4, ENSG00000278778, MSX1,
JAKMIP1, C4orf50, JAKMIP1-DT, MRFAP1L2, LINC02482, KIAA0232, SORCS2, MIR95, ABLIM2, ENSG00000290015, FAM86KP, LOC105369250, USP17L18, ENSG00000250913, SLC2A9-AS1, SLC2A9, WDR1, RNA5SP155, ENSG00000289865, RAB28, ENSG00000246095, ENSG00000250634, NCAPG, DCAF16, LCORL,
DHX15, CCDC149, LGI2, SEL1L3, SMIM20, TBC1D19, ENSG00000288940, ENSG00000279386, LINC01258, KLF3, ENSG00000231160, FAM114A1, MIR574, LIAS, RPL9, UBE2K, N4BP2, ENSG00000205794, RNU6-1112P, LINC02265, TMEM33, ENSG00000249771, SLC30A9, BEND4, SHISA3,
ATP8A1, ENSG00000260519, KCTD8, GUF1, GABRA4, COMMD8, LOC107986277, ATP10D, ENSG00000286294, NFXL1, NIPAL1, CNGA1, TXK, TEC, SLAIN2, SLC10A4, FRYL, OCIAD1, AC104066.4, LNX1-AS1, CHIC2, ENSG00000287534, SRD5A3, ENSG00000288695, CLOCK,
CEP135, PAICS, PPAT, SPMAP2L, ENSG00000270257, MOB1B, MOB1B-AS1, SLC4A4, ANKRD17-DT, CXCL3, CXCL2, ENSG00000289241, RCHY1, THAP6, G3BP2, NAAA, NUP54, ENSG00000286074, SCARB2, FAM47E, STBD1, ENSG00000289515, CCNI, ENSG00000289496, LOC100421142,
CNOT6L, ENSG00000289379, MRPL1, ANXA3, LOC101928893, ENSG00000239793, BMP2K, BMP2K-DT, ANTXR2, ENSG00000270842, SCD5, THAP9, THAP9-AS1, LIN54, COPS4, ENSG00000274154, HELQ, MRPS18C, GPAT3, ENSG00000248180, KLHL8, ABCG2, HERC6, HERC5, PYURF,
PIGY, PIGY-DT, HERC3, TIGD2, PDLIM5, UNC5C, ENSG00000271474, STPG2, EIF4E, AC019131.1, METAP1, ADH5, LOC100507053, ADH1C, MTTP, NFKB1, AF213884.3, UBE2D3, CISD2, SLC9B1, AC004053.1, TET2, ARHGEF38, ENSG00000250522, SGMS2,
CYP2U1, CYP2U1-AS1, LEF1, LEF1-AS1, RPL34, RPL34-DT, PLA2G12A, ELOVL6, TIFA, NEUROG2, NEUROG2-AS1, ZGRF1, LARP7, CAMK2D, UGT8, TRAM1L1, METTL14, METTL14-DT, USP53, ENSG00000178636, ARLN, PDE5A, PRDM5, NDNF, PP12613,
FGF2, AFG2A, NUDT6, SPRY1, ENSG00000251526, ENSG00000248491, AC097462.3, MFSD8, ABHD18, LARP1B, LINC02615, LOC101927259, LINC03140, NOCT, ENSG00000288785, NDUFC1, NAA15, ENSG00000145391, ENSG00000286320, MGAT4D, ENSG00000280262, ELMOD2, RNF150, IL15, INPP4B,
USP38, USP38-DT, GAB1, OTUD4, SMAD1, ENSG00000151611, SLC10A7, ENSG00000288998, TTC29, AC092435.1, ARHGAP10, ENSG00000250357, DCLK2, TMEM154, ARFIP1, TIGD4, TLR2, PDGFC, ENSG00000250622, PPID, FNIP2, FSTL5, TMA16, ENSG00000270960, KLHL2,
MSMO1, DDX60L, NEK1, CLCN3, HPF1, GALNT7, SAP30-DT, AC092673.1, LINC02509, NEIL3, AGA, AC108169.1, ENSG00000177822, AC108142.1, TRAPPC11, RWDD4, STOX2, AC074194.1, LINC02363, ACSL1, AC084871.1, ENSG00000286256, ENSG00000289139, ENSG00000250523, ENSG00000251619,
SDHA, CCDC127, ENSG00000286001, AHRR, ENSG00000250645, BRD9, TRIP13, LOC124900931, CLPTM1L, ENSG00000286388, ENSG00000279908, ENSG00000271119, ENSG00000291055, ENSG00000188002, SDHAP3, CCT5, ATPSCKMT, ANKRD33B, DNAH5, OTULINL, OTULIN, OTULIN-DT, RETREG1, AC022113.1, MYO10,
TAF11L3, H3Y1, C5orf22, DROSHA, PDZD2, MIR4279, MTMR12, SUB1, AMACR, ENSG00000289791, RAI14, RAD1, BRIX1, DNAJC21, IL7R, NIPBL, NIPBL-DT, KRT18P31, GDNF, ENSG00000248587, FYB1, PTGER4, TTC33, RPL37, FBXO4,
CCDC152, AC008875.3, ENSG00000251131, ZBTB35, NIM1K, ENSG00000261604, HMGCS1, CCL28, PAIP1, MRPS30, MRPS30-DT, HCN1, EMB, PELO-AS1, MCIDAS, CCNO, CCNO-DT, PLPP1, SLC38A9, ANKRD55, ENSG00000251435, ENSG00000248727, MAP3K1, SETD9, PDE4D,
PDE4D-AS1, DEPDC1B, ENSG00000287434, ELOVL7, SMIM15, ENSG00000251279, ENSG00000251682, RNF180, SHISAL2B, ADAMTS6, PPWD1, CENPK, TRIM23, TRAPPC13, SHLD3, ENSG00000269961, SREK1, AC025442.1, LOC105379003, MAST4, PIK3R1, SLC30A5, KGD4, CCDC125, AK6,
RAD17, TAF9, MCCC2, FCHO2, ENSG00000272081, LOC105379030, FOXD1, ARHGEF28, HEXB, AC116337.4, GCNT4, ANKRD31, CERT1, POLK, POC5, SV2C, ENSG00000248127, S100Z, AGGF1, ENSG00000285000, WDR41, TBCA, ENSG00000249372, AP3B1, SCAMP1-AS1,
LHFPL2, HOMER1, TENT2, MTX3, MSH3, DHFR, ATG10, RPS23, RNU6-448P, EDIL3, EDIL3-DT, AC010595.1, CCNH, ENSG00000285190, TMEM161B, TMEM161B-DT, LOC124900200, RPS3AP22, ENSG00000250306, ENSG00000245526, LINC01339, LYSMD3, LUCAT1, ARRDC3-AS1, MIR2277,
ARB2A, ARB2A-DT, SLF1, KIAA0825, AC025766.1, MCTP1, RHOBTB3, ELL2, AC104123.1, CAST, ENSG00000251553, CHD1, LOC100289230, MACIR, FBXL17, ENSG00000286503, ENSG00000272523, ENSG00000289260, FER, PJA2, TSLP, NREP, EPB41L4A-DT, MCC, CCDC112,
TICAM2, ENSG00000249249, TMED7, TMED7-TICAM2, ATG12, AP3S1, ARL14EPL, RNU6-644P, TNFAIP8, HSD17B4, LOC102467226, SNX2, SNX24, PPIC, ENSG00000249996, AC025465.2, AC025465.4, ENSG00000249112, ZNF608, GRAMD2B, LMNB1-DT, C5orf63, ENSG00000279446, AC011416.3, FBN2,
ADAMTS19, ENSG00000249421, CHSY3, P4HA2, IRF1, RAD50, GDF9, UQCRQ, ZCCHC10, ENSG00000287054, HSPA4, ENSG00000279691, AC113410.4, XTBD1, JADE2, CAMLG, MTND4P12, MTND5P11, ENSG00000263963, AC008406.1, NEUROG1, SLC25A48, SMAD5, ENSG00000274934, ENSG00000275646,
ENSG00000277524, HNRNPA0, FAM13B, ENSG00000246323, BRD8, KIF20A, ETF1, ENSG00000289155, CTNNA1, CTNNA1-AS1, ENSG00000280987, SNHG4, MATR3, PAIP2, STING1, UBE2D2, CXXC5, CXXC5-AS1, PSD2-AS1, PSD2, NRG2, CYSTM1, PFDN1, AC008438.2, ANKHD1-DT,
EIF4EBP3, SRA1, ENSG00000283602, IK, NDUFA2, MIR3655, VTRNA1-1, ENSG00000292256, PCDHAC2, AC010223.1, TAF7, ENSG00000288095, PCDHGA8, PCDHGC3, RELL2, ARAP3, ENSG00000289478, PCDH1, DELE1, GNPDA1, NDFIP1, ARHGAP26, NR3C1, ENSG00000249881, TCERG1,
SH3TC2, MIR584, SH3TC2-DT, ABLIM3, GRPEL2, ENSG00000285736, PCYOX1L, ENSG00000253618, MIR145, HMGXB3, TIGD6, ENSG00000241907, ARSI, DCTN4, TNIP1, ENSG00000289970, CCDC69, SLC36A2, SLC36A1, ATOX1, MFAP3, FAM114A2, CIR1P1, LARP1, MRPL22,
ADAM19, LSM11, ENSG00000253422, AC025437.3, RNF145, UBLCP1, ENSG00000288764, ADRA1B, ENSG00000223908, ZBED8, CCNG1, ENSG00000254186, MAT2B, FBLL1, PANK3, DOCK2, LINC01366, ENSG00000288615, FBXW11, ENSG00000288799, ENSG00000253445, BNIP1, ENSG00000253172, ENSG00000251670, CPLX2,
THOC3, SIMC1, CLTB, FAF2, HK3, ZNF346, NSD1, DBN1, DDX41, FAM193B, ENSG00000272459, RMND5B, HNRNPAB, ENSG00000289390, PHYKPL, COL23A1, ZNF354B, ADAMTS2, ENSG00000250999, CANX, HMGB3P22, CBY3, MAML1, SQSTM1, MRNIP,
MRNIP-DT, TBC1D9B, RNF130, MAPK9, LINC00847, HEIH, SNORD96A, TRIM52, ENSG00000248275, DUSP22, ENSG00000287265, IRF4, EXOC2, ENSG00000271727, FOXF2, MIR6720, GMDS, GMDS-DT, MIR4645, RIPK1, ENSG00000272277, TUBB2B, ECI2, ECI2-DT, AL136309.4,
CDYL, CDYL-AS1, AL031123.5, ENSG00000288860, BMP6, ENSG00000290062, GFOD1, NOL7, ENSG00000261071, JARID2, ENSG00000271888, E2F3, ENSG00000289981, AL512380.2, GMNN, H2AC4, HFE, H4C3, H2BC6, H2AC7, H2BC7, ENSG00000282988, H1-3, H2AC9P, H4C6,
HCG11, H2BC11, H2AC11, POM121L2, H2BC16P, H2AC16, H4C13, ENSG00000286819, Z98745.2, PPP1R11, TRIM31, DHX16, PPP1R18, SFTA2, ENSG00000233529, ENSG00000275906, AIF1, PRRC2A, ENSG00000289375, APOM, BAG6, CLIC1, LSM2, SNORD48, SNHG32,
SKIC2, NELFE, WHR1, DXO, FKBPL, PPT2, PPT2-EGFL8, LOC100507547, ENSG00000285085, HLA-DRB1, TAP2, ENSG00000250264, PSMB8-AS1, PSMB8, PSMB9, TAP1, LINC03219, ENSG00000289559, AL645941.1, HLA-DPB1, SLC39A7, RXRB, MIR219A1, RING1, ENSG00000288751,
TAPBP, PHF1, CUTA, ZBTB9, ENSG00000274259, SMIM29, SMIM29-AS1, RPS10, RPS10-NUDT3, SNRPC, TAF11, TCP11, RPL10A, CLPSL2, MAPK14, MIR3925, PPIL1, MTCH1, RN7SL273P, CMTR1, ZFAND3, ZFAND3-DT, BTBD9, DNAH8, SAYSD1,
NFYA, OARD1, TREML2, RNU6-643P, TOMM6, USP49, BYSL, MED20, ENSG00000288721, C6orf132, UBR2, ATP6V0CP3, BICRAL, RPL7L1, RRP36, SRF, DNPH1, TTBK1, ABCC10, LOC124901321, SCIRT, TMEM63B, MRPL14, MIR4647, NFKBIE,
AARS2, CDC5L, SUPT3H, RCAN2, RCAN2-DT, CD2AP, ENSG00000270761, C6orf141, TFAP2B, EFHC1, PAQR8, GSTA6P, GSTA4, RN7SK, GCLC, SACK1B, ENSG00000231441, BEND6, KIAA1586, ZNF451, BAG2, ENSG00000226803, RAB23, KHDRBS2, PTP4A1,
AL135905.1, LOC128125822, PHF3, AL646090.2, LMBRD1, COL19A1, FAM135A, FAM135A-AS1, KHDC1, KHDC1-AS1, ENSG00000243501, MTO1, SLC17A5, CD109, CD109-AS1, HTR1B, LCA5, AL391840.3, SH3BGRL2, ENSG00000218582, TTK, BCKDHB, AL359715.1, ENSG00000279022, AL360157.1,
PGM3, RWDD2A, MRAP2, SNX14, SNHG5, SNORD50B, RPL7P29, ENSG00000111850, GJB7, ORC3, RARS2, AKIRIN2, ENSG00000234426, RNGTT, ENSG00000289931, ANKRD6, MDN1, CASP8AP2, NDUFAF4, KLHL32, MMS22L, MIR2113HG, COQ3, USP45, TSTD3P,
CCNC, SIM1, ASCC3, ENSG00000260000, LOC105377918, LIN28B, LIN28B-AS1, ENSG00000290011, POPDC3, PRDM1, BEND3, SOBP, OSTM1, ENSG00000287044, RPL37AP3, ARMC2, SESN1, ZBTB24, WASF1, CDC40, METTL24, SLC22A16, RPF2, SLC16A10, FYN,
LINC02527, TUBE1, FAM229B, MROCKI, HDAC2, ENSG00000228624, HS3ST5, DSE, TSPYL1, DCBLD1, ENSG00000225549, MCM9, AL137009.1, FAM184A, TBC1D32, HSF2, SERINC1, PKIB, ENSG00000279114, RNF217, RNF217-AS1, TPD52L1, HDDC2, NCOA7, RSPO3,
ECHDC1, LAMA2, ARHGAP18, SAMD3, EPB41L2, ENPP1, CCN2, LINC01013, ENSG00000280155, VNN3P, SLC18B1, SNORD101, TBPL1, SGK1, ENSG00000290029, LOC124901407, LOC101928373, PDE7B, MAP7, MAP7-AS1, ENSG00000286646, ENSG00000220412, TNFAIP3, ENSG00000237499, PERP,
CCDC28A, CCDC28A-AS1, LOC100129844, LINC01625, ADGRG6, HIVEP2, ENSG00000232618, PHACTR2, ENSG00000257065, SF3B5, FBXO30, EPM2A-DT, SHPRH, ZC3H12D, PPIL4, GINM1, LATS1, LOC645967, LRP11, RAET1E-AS1, ULBP1, ULBP3, SYNE1, MTRF1L, LOC105378066,
CNKSR3, LOC101928868, ENSG00000288520, AL355297.2, MIR4466, ARID1B, SNX9, TMEM181, LINC02901, ENSG00000213076, FNDC1, FNDC1-AS1, HNRNPH1P1, WTAP, ACAT2, SOD2-OT1, SOD2, MRPL18, TCP1, IGF2R, QKI, ENSG00000270419, Z97205.1, ENSG00000216624, LOC101929297,
MPC1, ENSG00000261420, RPS6KA2, ENSG00000249141, CEP43, Z94721.1, ENSG00000272980, Z94721.3, ENSG00000289838, LINC01558, WDR27, C6orf120, ENSG00000285733, ENSG00000227508, LOC285804, FAM120B, PDCD2, LOC105375118, PRKAR1B-AS1, COX19, GPR146, MICALL2, INTS1, MAD1L1, NUDT1,
MRM2, ENSG00000286192, EIF3B, AC092428.1, AP5Z1, RADIL, RBAK, RBAK-RBAKDN, SLC29A4, ENSG00000188365, AC093620.1, RNF216, ENSG00000235944, ENSG00000291099, AIMP2, PMS2, EIF2AK1, USP42, ZDHHC4, ENSG00000290835, C1GALT1, MIOS, ENSG00000272894, ICA1, ENSG00000229970,
ENSG00000244239, AC007128.2, COXFA4, AC007029.1, ARL4A, ETV1, AHR, LOC101927609, ENSG00000283321, SNX13, ENSG00000279048, TWIST1, AC003986.3, ITGB8-AS1, ENSG00000290069, CDCA7L, TOMM7, ENSG00000286703, SNHG26, NUP42, MALSU1, ENSG00000289109, TRA2A, LINC02981, SKAP2,
HOXA4, HOXA3, HOXA5, HOXA9, ENSG00000278020, AC004080.2, ENSG00000286478, HIBADH, AC004549.1, AC005162.2, CPVL, CHN2, PRR15, WIPF3, FKBP14, PLEKHA8, LINC01176, NOD1, GARS1, ENSG00000196295, ENSG00000226468, RP9P, BBS9, ENSG00000228015, DPY19L1,
ENSG00000287249, TBX20, ENSG00000289335, HERPUD2, HERPUD2-AS1, SEPTIN7, SEPTIN7-DT, LOC100419774, EEPD1, GPR141, ENSG00000290149, EPDR1, TRGJP1, TRGV7, YAE1-DT, YAE1, RALA, AC004837.4, MPLKIP, SUGCT, INHBA, BLVRA, MRPS24, URGCP, URGCP-MRPS24,
UBE2D4, POLD2, NUDCD3, DDX56, PPIA, H2AZ2, SNHG15, CCM2, FASTKD4, C7orf57, VOPP1, ENSG00000223475, MRPS17, NIPSNAP2, CCT6A, PSPH, CHCHD2, ENSG00000229508, ZNF138, ENSG00000182722, ZNF273, ERV3-1, ENSG00000237026, ENSG00000289108, ZNF92,
VKORC1L1, ASL, CRCP, ENSG00000290090, RNU6-313P, RABGEF1P2, LINC00174, LINC03011, ENSG00000179342, RABGEF1P1, RABGEF1, AC027644.3, TYW1B, POM121, PMS2P7, STAG3L3, RPL7AP77, BCL7B, VPS37D, ELN-AS1, LIMK1, GTF2I, ENSG00000242073, POM121C, PMS2P3,
HIP1, CCL24, POR, MIR4651, RNU6-863P, SRRM3, HSPB1, ENSG00000289059, YWHAG, DTX2, GSAP, RSBN1L, APTR, PHTF2, TMEM60, DMTF1, DMTF1-AS1, SRI, STEAP4, STEAP2, STEAP2-AS1, CFAP69, ENSG00000289836, FZD1, AKAP9,
CYP51A1, CYP51A1-AS1, GATAD1, TMBIM7P, AC000065.2, CDK6, SAMD9L, BET1, COL1A2-AS1, CASD1, PPP1R9A, PON3, ENSG00000290101, ENSG00000275834, SLC25A13, SDHAF3, ASNS, SMURF1, ARPC1A, ENSG00000284292, LOC105375421, PDAP1, BUD31, PTCD1, CPSF4,
ATP5MF, ATP5MF-PTCD1, ZNF789, ZNF394, ZKSCAN5, ZNF655, ENSG00000272647, ZSCAN25, CYP3A5, CYP3A4, GJC3, AC004522.3, ZSCAN21, COPS6, MCM7, AP4M1, PILRA, ENSG00000289690, ENSG00000289691, MEPCE, PPP1R35, NYAP1, AC092849.3, MOSPD3, GNB2,
GIGYF1, POP7, SRRT, RN7SKP54, SERPINE1, PLOD3, ZNHIT1, FIS1, SH2B2, PRKRIP1, ENSG00000290830, DNAJC2, PSMC2, ORC5, RINT1, CCDC71L, PRKAR2B, BCAP29, AC004839.2, DLD, DOCK4, ZNF277, TMEM168, SMIM30, ENSG00000289630,
FOXP2, LINC01393, CAPZA2, ENSG00000004866, ST7-OT4, ST7-AS1, ENSG00000273571, ENSG00000273596, ENSG00000277583, ENSG00000288635, CTTNBP2, LSM8, ING3, FAM3C, CADPS2, NDUFA5, WASL, WASL-DT, TMEM229A, AC006148.1, GPR37, POT1, ENSG00000224897, SND1, ENSG00000240790,
LRRC4, PRRT4, IMPDH1, IRF5, TNPO3, TPI1P2, SMKR1, TMEM209, CPA4, CEP41, KLF14, LINC-PINT, MKLN1, MKLN1-AS, ENSG00000223436, PLXNA4, LOC100506937, SLC35B4, MTPN, DGKI, ENSG00000289438, IFT56, UBN2, AC083880.1, CLEC2L,
BRAF, MRPS33, DENND11, SSBP1, WEE2-AS1, TRBV12-2, EPHB6, ENSG00000290761, TAS2R40, AC073342.2, TMEM139, TCAF1, ENSG00000290816, RNY1, GHET1, ZNF786, ZNF398, ZNF282, ZNF783, ZNF777, ZNF862, ATP6V0E2, ATP6V0E2-AS1, REPIN1, GIMAP8,
GIMAP5, TMEM176A, TMEM176B, AOC1, CDK5, SLC4A2, RHEB, PRKAG2, KMT2C, AC099552.5, RBM33, RBM33-DT, AC009403.2, LOC124901789, LMBR1, NOM1, ENSG00000229365, DNAJB6, GS1-24F4.2, XKR5, DEFB1, FAM66B, FAM86B3P, ENSG00000291048, PRAG1,
CLDN23, TNKS, ENSG00000253695, PINX1, MTMR9, AF131216.4, FAM167A, GATA4, TRMT9B, ZDHHC2, VPS37A, CNOT7, PDGFRL, ASAH1, ENSG00000245281, NAT1, PSD3, LPL, ATP6V1B2, RNA5SP257, ENSG00000280215, NPM2, NUDT18, SLC39A14, PPP3CC,
SORBS3, PDLIM2, CCAR2, EGR3, LOC105379321, AC105046.2, RHOBTB2, TNFRSF10B, TNFRSF10C, TNFRSF10D, AC100861.2, ADAMDEC1, DOCK5, PPP2R2A, SDAD1P1, AC011726.3, CCDC25, RNU6-1276P, FZD3, EXTL3-AS1, RNA5SP260, KIF13B, LEPROTL1, ENSG00000289334, RBPMS,
RBPMS-AS1, AC068931.1, NRG1, ENSG00000247134, MAK16, TTI2, SNORD13, DUSP26, ERLIN2, LOC102723701, PLPBP, ASH2L, STAR, AC087362.2, NSD3, AC069120.1, TACC1, PLEKHA2, ADAM9, ADAM2, ENSG00000253665, SFRP1, GOLGA7, GPAT4, ENSG00000253133,
NKX6-3, ENSG00000289921, ANK1, ENSG00000271938, ENSG00000289603, IKBKB, IKBKB-DT, SLC20A2, SMIM19, THAP1, ENSG00000286837, RNF170, HOOK3, MIR4469, FNTA, POMK, ENSG00000254348, SPIDR, ENSG00000290028, CEBPD, MCM4, PRKDC, SNAI2, ENSG00000288761, AC064807.3,
RB1CC1, ENSG00000288818, ATP6V1H, TCEA1, LYPLA1, MRPL15, CHCHD7, PLAG1, AC013644.1, BPNT2, UBXN2B, AC113143.3, ASPH, MIR4470, GGH, LINC01414, BHLHE22, BHLHE22-AS1, PDE7A, ENSG00000272192, RRS1, RRS1-DT, ENSG00000285655, ADHFE1, ENSG00000285791,
AC009879.4, MCMDC2, ENSG00000245910, CPA6, SLCO5A1, PRDM14, LACTB2, XKR9, ENSG00000285579, TERF1, RDH10, RPL7, STAU2, ELOC, MIR2052HG, CRISPLD1, HNF4G, ZFHX4-AS1, PEX2, ENSG00000288756, IL7, ENSG00000285744, LINC01607, ZBTB10, LOC105375924,
ENSG00000289242, ENSG00000254027, ENSG00000290914, SNX16, LINC02235, LRRCC1, E2F5, AC011773.1, ENSG00000260493, RBIS, CA2, ENSG00000253549, ATP6V0D2, WWP1, WWP1-AS1, RMDN1, MIOXP1, DECR1, TMEM64, LOC124906712, C8orf88, ENSG00000268080, CIBAR1, CIBAR1-DT, RBM12B-AS1,
TMEM67, NDUFAF6, PLEKHF2, CFAP418, CFAP418-AS1, GDF6, MTERF3, PTDSS1, SDC2, TSPYL5, MTDH, AP002982.2, LAPTM4B, POP1, RIDA, STK3, VPS13B, VPS13B-DT, FBXO43, ENSG00000253666, GAPDHP62, YWHAZ, LINC02845, GRHL2, GRHL2-DT,
ENSG00000289048, ENSG00000246263, UBR5, ATP6V1C1, AP003550.1, AC012213.4, ENSG00000254644, LRP12, ENSG00000251003, TMEM74, NUDCD1, ENY2, SYBU, ENSG00000248050, EIF3H, UTP23, CCN3, TAF2, AP005717.2, DSCC1, DEPTOR, ENSG00000245330, MTBP, MRPL13, HAS2-AS1,
AC016405.2, RN7SKP155, ENSG00000250727, MTSS1, LOC105375743, SQLE, SQLE-DT, LINC02964, POU5F1B, ENSG00000253438, CCAT2, MYC, PVT1, ENSG00000278324, ENSG00000229140, EFR3A, DNAAF11, PHF20L1, ENSG00000289316, NDRG1, ZFAT-AS1, ENSG00000276140, ENSG00000277732, AC083843.2, ENSG00000289405,
TRAPPC9, CHRAC1, DENND3, ENSG00000254197, ENSG00000289263, PTP4A3, ASTILCS, MROH5, LOC124902031, JRK, PSCA, LY6K, LYNX1, LYNX1-SLURP2, LY6S-AS1, ZFP41, ENSG00000264668, GLI4, TOP1MT, RHPN1, RHPN1-AS1, ZC3H3, RN7SKP175, AC067930.8, GSDMD,
LOC100310756, NAPRT, ENSG00000279605, PYCR3, GFUS, ZNF623, ENSG00000181135, MAPK15, SCRIB, PARP10, SHARPIN, MAF1, HGH1, HSF1, BOP1, MIR6849, MIR1234, VPS28, TMEM276-ZFTRAF1, TMEM276, PPP1R16A, C8orf82, RPL8, ZNF517, ZNF7,
COMMD5, ZNF16, ENSG00000231808, DMRT1, RNU6-1073P, DMRT2, VLDLR, VLDLR-AS1, RFX3, ENSG00000232104, ENSG00000288963, PLPP6, CDC37L1, CDC37L1-DT, RIC1, INCR1, BRD10, MIR4665, DMAC1, MPDZ, AL162386.2, NFIB, SNAPC3, CCDC171, BNC2,
CNTLN, HAUS6, PLIN2, RPS6, MLLT3, MOB3B, ENSG00000285103, TZMP1, RPS11P4, DNAJA1, APTX, NFX1, TRBV25OR9-2, PTENP1, PTENP1-AS, UBE2R2, UBAP2, ENSG00000288949, SPMIP6, DNAI1, FAM219A, ENSG00000230729, RPP25L, SIGMAR1, GALT,
ENSG00000258728, IL11RA, LOC730098, AL162231.2, ENSG00000261215, ENSG00000288583, SPATA31G1, VCP, FANCG, PIGO, PIGO-AS1, UNC13B, ENSG00000287287, CCDC107, RMRP, CA9, CREB3, TLN1, MIR6853, GBA2, RGP1, AL133410.2, TMEM8B, HINT2, RECK,
CLTA, RNF38, MIR4475, AL512604.3, EBLN3P, GRHPR, ENSG00000236156, ZBTB5, POLR1E, EXOSC3, SHB, ENSG00000255872, IGFBPL1, ENSG00000236816, ENSG00000231454, ENSG00000284471, LOC124906869, PGM5, LINC01506, CEMIP2, ABHD17B, C9orf85, GDA, ENSG00000233933, TMC1,
C9orf40, ENSG00000203321, CARNMT1, GCNT1, GNAQ, CEP78, ENSG00000289440, LNCARSR, TLE4, ENSG00000237529, RNU4-29P, IDNK, GKAP1, LOC124900638, HNRNPK, RMI1, NTRK2, AGTPBP1, NAA35, ISCA1, CDK20, ENSG00000287750, NXNL2, S1PR3, SEMA4D,
ENSG00000278382, ENSG00000289123, AUH, ROR2, SPTLC1, IARS1, CENPP, NOL8, ZNF484, LOC101927993, FAM120AOS, ENSG00000289031, PHF2, MIRLET7A1HG, AOPEP, AL157936.1, ERCC6L2-AS1, ERCC6L2, SLC35D2, ZNF367, AL133477.3, ZNF510, TDRD7, AL512590.3, XPA,
KRT18P13, FOXE1, PTCSC2, ANP32B, CORO2A, MIR6854, SEC61B, ALG2, ERP44, INVS, TEX10, MSANTD3, TMEFF1, PGAP4, RNF20, GRIN3A, SMC2, NIPSNAP3A, NIPSNAP3B, AL359182.1, SLC44A1, FSD1L, FKTN, FKTN-AS1, TMEM38B,
KLF4, ENSG00000289987, LOC100288416, TMEM245, TXN, SVEP1, ECPAS, RNU6-1013P, SUSD1, PTBP3, HSDL2, INIP, SNX30, SNX30-DT, PRPF4, CDC26, ALAD, AL162727.1, WHRN, ASTN2-AS1, TLR4, ENSG00000285082, CDK5RAP2, RAB14, AL513122.2,
TTLL11, NDUFA8, MORN5, RBM18, MRRF, RC3H2, ZBTB6, RABGAP1, ENSG00000286718, ENSG00000229115, LHX2, ADGRD2, RPL35, ARPC5L, RNU4-82P, GOLGA1, HSPA5, HSPA5-DT, GAPVD1, ENSG00000214593, ENSG00000229582, TTC16, PTRH1, FPGS, ENG,
AL360268.1, PTGES2, PTGES2-DT, MIR199B, MIR3154, GOLGA2, SWI5, CERCAM, AL356481.2, DYNC2I2, SET, ZER1, NUP188, DOLK, MIGA2, CRAT, ENSG00000204055, IER5L, ENSG00000226355, LOC105376292, ASB6, PRRX2, ENSG00000288956, FNBP1, GPR107,
ENSG00000289226, ENSG00000289933, FUBP3, PRDM12, QRFP, LOC124900284, PLPP7, ENSG00000289000, ENSG00000288841, POMT1, MED27, SETX, BARHL1, GBGT1, ENSG00000285245, MED22, RPL7A, CACFD1, SLC2A6, VAV2, WDR5, ENSG00000273249, LINC02247, SNAPC4, EGFL7,
AGPAT2, DIPK1B, TMEM141, ENSG00000272896, RABL6, CCDC183-AS1, ENSG00000148362, NPDC1, SAPCD2, MIR3621, TUBB4B, TOR4A, NSMF, MRPL41, DPH7, ARRDC1, ENSG00000283411, MT-TF, MT-RNR1, CRLF2, CSF2RA, AKAP17A, ENSG00000169084, ZBED1, CD99P1,
MIR6089, LINC03112, ENSG00000282306, ENSG00000282501, TBL1X, TCEANC, PIR, RNU5F-7P, CTPS2, SCML2, ENSG00000286724, GK, RPGR, ENSG00000289127, LINC03053, ENSG00000289570, BCOR, ENSG00000288856, GPR82, MAOA, KRABD4, UBA1, CDK16, ELK1, MAGIX,
PRICKLE3, KANTR, AL591212.1, VCF2, LAS1L, AL034397.2, MIR223HG, ENSG00000231356, STARD8, ITGB1BP2, CXCR3, JPX, ENSG00000274430, ENSG00000276784, RN7SL648P, FTX, UPRT, ABCB7, PGK1, CYSLTR1, BTK, RPL36A, RPL36A-HNRNPH2, MORF4L2, ENSG00000231154,
RAB9B, ENSG00000288597, FAM199X, TBC1D8B, TSC22D3, AMMECR1, GNG5B, DOCK11, IL13RA1, LINC01285, SLC25A5, SLC25A5-AS1, UPF3B, RNF113A, NDUFA1, C1GALT1C1, ENSG00000237331, TENM1, ENSG00000232599, APLN, RAB33A, FIRRE, ENSG00000241418, STK26, RAP2C,
RAP2C-AS1, MBNL3, HPRT1, INTS6L, INTS6L-AS1, SLC9A6, ARHGEF6, ENSG00000225400, AL683813.1, RBMX, EOLA1-DT, PNMA5, PNMA6E, SRPK3, SSR4, IDH3G, MIR3202-1, MIR3202-2, RPL10, AC245140.2, DNASE1L1, TAFAZZIN, PLXNA3, LAGE3, CMC4,
BRCC3, MTCP1, IL9R, ZFY, ENSG00000274365, DUX4L19, KDM5D, KDM5D-DT
